Organism: Mus musculus
Source: miEAA, miRTarBase mature

microRNAs (23):
mmu-miR-101c, mmu-miR-10a-5p, mmu-miR-10b-5p, mmu-miR-1195, mmu-miR-1199-5p, mmu-miR-1896, mmu-miR-290a-5p, mmu-miR-292a-5p, mmu-miR-298-5p, mmu-miR-3089-5p, mmu-miR-339-5p, mmu-miR-34a-5p, mmu-miR-34b-5p, mmu-miR-34c-5p, mmu-miR-363-5p, mmu-miR-376c-3p, mmu-miR-449a-5p, mmu-miR-449b, mmu-miR-449c-5p, mmu-miR-505-5p, mmu-miR-546, mmu-miR-706, mmu-miR-709

microRNA set: Epb42
